# mitochondrion (GO:0005739)

Organism: Caenorhabditis elegans
Source: WormEnrichr library GO Cellular Component AutoRIF
Set type: genes linked to the term through PubMed papers that mention both

Genes (41):
acdh-12 atf-4 atfs-1 bar-1 clk-1 cst-1 daf-16 daf-2 dyn-1 eat-3 fzo-1 gop-3 hif-1 ikke-1 imb-2 isp-1 let-23 let-60 lgg-1 lin-45 math-33 mev-1 misc-1 mpk-1 nsy-1
nuaf-1 nuaf-3 nuo-6 puf-8 sbp-1 skn-1 slc-25A37 sqst-1 trx-3 trx-4 txl-1 unc-116 unc-120 unc-16 unc-76 Y82E9BR.3
